GO term: nucleotide-excision repair involved in interstrand cross-link repair
Species: Gallus gallus
Database: Gene Ontology annotations
Description: Any nucleotide-excision repair that is involved in interstrand cross-link repair.
Identifier: GO:1901255
Synonyms: NER involved in ICL repair; NER involved in interstrand cross-link repair; nucleotide-excision repair involved in ICL repair
Parent terms: is a nucleotide-excision repair; part of interstrand cross-link repair
Aspect: biological process
Evidence codes: IBA biological aspect of ancestor; IEA electronic annotation

Genes annotated directly (2):
- ERCC4 (ERCC excision repair 4, endonuclease catalytic subunit): involved in, IBA; IEA
- XPA (XPA, DNA damage recognition and repair factor): involved in, IBA
